TSPAN11
Homo sapiens, Enrichr library BioPlex 2017

Set type: proteins that physically interact with the named protein or belong to its complex
Resource: http://bioplex.hms.harvard.edu/

Genes (11):
ARL6IP5, CYB5R3, ESYT1, IGLL5, ITGA6, ITGA7, ITGB1, NRP2, POMC, REEP5, TM9SF4
